Curated Gene Ontology annotations of one organism
Evidence codes: EXP inferred from experiment

N5,N10-methenyltetrahydromethanopterin hydrogenase activity (molecular function, GO:0047068)
- hmd (5,10-methenyltetrahydromethanopterin hydrogenase): enables, EXP PMID:1521540

type II site-specific deoxyribonuclease activity (molecular function, GO:0009036)
- mwoIR (Type II restriction enzyme MwoI): enables, EXP PMID:2663652

Organism: Methanothermobacter wolfeii
